Organism: Mus musculus
Source: miEAA, GO Annotations indirect mature

microRNAs (1):
mmu-let-7b-5p

microRNA set: epidermal growth factor catabolic process (GO:0007174)
